Transcription factor: FOXG1 (forkhead box G1)
Species: Homo sapiens
Database: TFLink, small-scale evidence

Targets (1):
- CDKN1A (cyclin dependent kinase inhibitor 1A): inferred by curator [TRRUST]; PMID 29087512, 19755996
